# PMC2858611__F3

Organism: Homo sapiens
Source: Harmonizome dataset PFOCR Pathway Figure Associations 2024
Set type: pathway
Association: protein-pathway associations extracted from figures in published literature
Measurement: association by literature curation

Depiction of the "Reelin signalling in neurons" pathway generated by Ingenuity (Pathway Figure Optical Character Recognition, )

Genes (16):
- DAB1 (DAB adaptor protein 1)
- ITGB1 (integrin subunit beta 1)
- ARHGEF9 (Cdc42 guanine nucleotide exchange factor 9)
- CRKL (CRK like proto-oncogene, adaptor protein)
- LYZ (lysozyme)
- GSK3B (glycogen synthase kinase 3 beta)
- MAPK8IP1 (mitogen-activated protein kinase 8 interacting protein 1)
- FYN (FYN proto-oncogene, Src family tyrosine kinase)
- AKT1 (AKT serine/threonine kinase 1)
- APBB1 (amyloid beta precursor protein binding family B member 1)
- VLDLR (very low density lipoprotein receptor)
- MAPK10 (mitogen-activated protein kinase 10)
- HCK (HCK proto-oncogene, Src family tyrosine kinase)
- APOE (apolipoprotein E)
- APP (amyloid beta precursor protein)
- MAPT (microtubule associated protein tau)

Study: PMC2858611
Link: https://pfocr.wikipathways.org/figures/PMC2858611__F3.html
